Organism: Mus musculus
Source: Enrichr library MGI Mammalian Phenotype Level 4 2024
Set type: genes associated with a phenotype
Resource: http://www.informatics.jax.org/

Genes (360):
Srcin1, Hirip3, Chn1, Klk1, Letmd1, C9, Ankrd26, Ace, Rab34, Robo3, Bhlhe40, Lama4, Ca7, Itch, Pacsin2, Cln6, Htr1b, Ssbp2, Ier5l, Osm, Idua, Amer1, Synm, Mybpc3, Nppa,
Cox15, Cacna1i, Fabp3, Ctnna3, Pkd1, Usp12, Stox2, Gpr142, Zfp14, Mtus1, Elmod1, Hivep1, Slc6a20b, Hdgfl1, Ldb3, Far2, Dusp6, Cacnb3, Trp53, Nek6, Gucy2c, Drd5, Dusp14, Scn5a, Myo3b,
Vsig4, Wdr45, Ltbp4, Izumo1r, Adam17, Esr2, Tbl1xr1, Smoc1, Cnot3, Whrn, Hspb1, Taco1, Hspa5, Sprr3, Slitrk2, Mos, Rhpn1, Agtr1a, Epo, Fam161a, Ube2a, Man2a1, Gla, Col1a2, Catsperz,
Igf2r, Ppargc1a, Sptssb, Epas1, Atp2a2, Ctsl, Nek2, Fstl3, Cdkn1b, Nexn, Ptgis, Il24, Hsd17b1, Etfb, Mylk3, Sik1, Shisa6, Bbox1, Rnf31, Zfpm1, Setd6, HLA-B, Tnni3, Tmem181a, Cep68,
Grb14, Lta, Msx1, Neurl2, Gpi1, Krt17, Elk1, Alkbh7, Odc1, Ptgs2, Fxyd1, Cdk19, Rasa1, Ddhd1, Trim63, Kcnq1, Casq2, Pdlim5, Foxo3, Tbc1d4, Tdo2, C16ORF89, Bltp1, Gimap8, Nelfa,
Marveld2, Cln8, Cacna1c, Ace2, Sirt7, Tnks, Dnase1l2, Lep, Asb10, Emd, Dap, Btg1, Slc25a35, Pskh1, Vsig8, Raf1, Emilin3, Mid1, Cdc20, Mpdz, Pln, Ppp1r3c, Fastk, Slc6a3, Vdr,
Fbxo41, Lcn2, Dusp18, Pcsk4, Ndufs6, Rnf10, Gle1, Dbnl, Elof1, Ndufs3, Pcsk5, Pappa2, ZNF398, Cygb, Mir129-2, Cyb561, Thbs4, Ncor1, Tnf, Ryr2, Speg, Apoe, Kcnn4, Pfkm, Rit1,
Slc35b4, Fam120a, Rab36, Klhl3, Sfrp1, Cgref1, Slc2a4, Mecp2, Adamtsl3, Pram1, Epha10, Cyb5d2, Fkbp1a, Itgb3, Rap1gap2, Hcn1, Exd1, Rrad, Fut2, Vps33a, Acvr1c, Igf2, Hs3st3a1, Atr, Myo6,
Ap4e1, Hey2, Kcnmb1, Acsl5, Gimap6, Slc45a3, Alpk3, Gpld1, Pld1, Kcnj8, Pabpc4, Ppp2r5c, Notch3, Mstn, Gabarapl2, Rcan1, Vgll4, Mrps25, Tmem255b, Ash1l, Arb2a, Mir1a-2, Mplkip, Zmpste24, Arsj,
Polg, Gsto2, Dynlrb2, Hsd17b11, Fhod1, Lamp2, Fndc3b, Kif26b, Rasa3, Rab5a, Epb41l5, Myzap, Ctsa, Galnt12, Pibf1, Xpo1, Fgd5, Nes, Pan2, Polr2h, Cmtr2, Mgrn1, Dcbld2, Trappc2l, Gas2l3,
Myh6, Ap1ar, Gys1, Cops7a, Zkscan17, Fbxw5, Lrp1, Msn, Jam2, Resp18, Ptpn5, Stx11, Cast, Ly86, Rbm20, Trim55, Gm28042, Myl2, Phf20l1, Ahr, Zfp787, Hspb2, Stk16, Glrb, Rab24,
Ide, Parp8, Lrrc15, Lmod2, Ank1, Rab43, Bach1, Agl, Cyp11b1, Sgcd, Fgf9, Hipk2, Nemf, Csrp3, Dguok, Pla2g4a, Cmtr1, Dcp2, Mmp8, Npr1, Ezh2, Fkbp1b, Zer1, Stk38, Sgta,
Rimklb, Pate4, Pde2a, Arrb1, Rcc2, Afg1l, Wrap53, Des, Ncoa5, Bzw2, Xirp2, A1cf, Klf3, Nfatc4, Ptpn11, Rpa1, Ldha, Zfp42, Dusp16, Ttc39a, Ppp4c, Mapkbp1, Grm6, Chtf18, Rbm22,
Sod2, Plce1, Hopx, Akr1d1, Epb41l4a, Cp, Hsd11b2, Abcc9, Frmd6, Nptn, Cdk12, Prkab1, Hprt1, Tmprss6, Actn4, Slc25a4, Spz1, SERF1A, Zbtb32, Tmem79, Hbegf, Rilpl2, Abl1, Smarca1, Qsox1,
Fsd2, Cldn19, Sorbs2, Nos3, Cd36, Scarb1, Crabp2, Tspan13, Cenpo, Pnpla2

Gene list: Increased Heart Weight MP:0002833
